GO term: NADP+ binding
Species: Xenopus laevis
Database: Gene Ontology annotations
Description: Binding to the oxidized form, NADP+, of nicotinamide-adenine dinucleotide phosphate, a coenzyme involved in many redox and biosynthetic reactions.
Identifier: GO:0070401
Synonyms: NADP (oxidized) binding; oxidized NADP binding; oxidized nicotinamide adenine dinucleotide phosphate binding
Parent terms: is a anion binding; is a NADP binding
Aspect: molecular function
Evidence codes: ISS sequence or structural similarity

Genes annotated directly (1):
- gmds.L (GDP-mannose 4,6-dehydratase L homeolog): enables, ISS
